microRNA set: nuclear envelope reassembly
Species: Homo sapiens
Database: miEAA, miRPathDB GO Biological process mature

microRNAs (1):
- hsa-miR-615-3p
